GO term: phosphatidylinositol-3-phosphate phosphatase activity
Species: Caenorhabditis elegans
Database: Gene Ontology annotations
Description: Catalysis of the reaction: 1-phosphatidyl-1D-myo-inositol 3-phosphate + H2O = 1-phosphatidyl-1D-myo-inositol + phosphate.
Identifier: GO:0004438
Synonyms: phosphatidylinositol-3-phosphatase activity
Parent terms: is a phosphatidylinositol monophosphate phosphatase activity
Aspect: molecular function
Evidence codes: EXP inferred from experiment; IBA biological aspect of ancestor; IDA direct assay; IEA electronic annotation; ISS sequence or structural similarity; NAS non-traceable author statement

Genes annotated directly (4):
- mtm-3 (Phosphatidylinositol-3,5-bisphosphate 3-phosphatase MTMR3): enables, EXP PMID:18393358; IDA PMID:25124690; ISS; IBA; 1 more
- sacm-1L (Phosphatidylinositol-3-phosphatase SAC1): enables, IEA
- mtm-6 (Phosphatidylinositol-3,5-bisphosphate 3-phosphatase MTMR6;phosphatidylinositol-3,5-bisphosphate 3-phosphatase): enables, IBA; IEA
- mtm-1 (Phosphatidylinositol-3,5-bisphosphate 3-phosphatase mtm-1): enables, IDA PMID:21490059; IBA; IEA

Shown not to apply (1):
- mtm-9 (Myotubularin-related protein 9): enables, ISS PMID:14565969

Complexes and other annotated entities (1):
- MTM6-MTM9 myotubularin lipid phosphatase complex: enables, NAS PMID:14565969
